# AUGACAC

Organism: Homo sapiens
Source: miEAA, miRBase Seed family mature

microRNAs (1):
- hsa-miR-425-5p
